# PRKAG1 IDG kinase ARCHS4 coexpression

Organism: Homo sapiens
Source: Enrichr library ARCHS4 IDG Coexp
Set type: genes whose expression correlates most with the named gene across public RNA-seq samples
Resource: http://amp.pharm.mssm.edu/archs4

Genes (299):
ABCD3, ABCF2, ABHD4, AC002398.9, AC005822.1, AC006335.11, AC027612.6, ACAD9, ACAP1, ACBD5, ADSS1, AK3, ANKRD23, ANKRD26P4, ANP32AP1, ANXA7, AP1G1, AP1S1, APOBEC2, ARFIP2, ARIH2, ARL1, ARNT, ARPC3P1, ASB12,
ATP5F1B, ATP6V1D, ATP8B3, BABAM1, BABAM2, BBOX1, BCAP29, BCL2L13, BRMS1, BTBD1, C10orf71, C5orf15, C6orf141, CALM2P2, CASQ1, CBLN4, CCL3L1, CCN5, CH17-8C20.5, CHCHD2, CHID1, CHMP2B, CKM, CKMT2, CLP1,
CNKSR1, CNPY2, COL10A1, COPG1, COPS6, COPS7A, COPZ1, COPZ2, COQ7, COQ9, COX6A2, COX7A1, CS, CTB-60B18.10, CTD-2192J16.17, CYB5B, CYC1, CYFIP2, CYP21A1P, DCAF6, DDA1, DDOST, DDX19A, DDX31, DHRS7C,
DNASE1L1, DPM1, DUSP14, ECH1, EEF1A1P6, EIF1, EIF2B1, EIF2B4, EIF4A2P1, EIF4BP6, EIF4BP7, EIF6, ELOCP33, ELOVL1, EMC7, EP400, ERCC1, ERGIC3, FANCG, FARSA, FASLG, FBP2, FHL1, FHL3, FLYWCH2,
FUZ, FXR2, FYCO1, GAMT, GAPDH, GAREM2, GBA1, GET3, GLB1, GOT1, GSTM1, GYG1, GYG1P3, GYS1, HCG4, HIBADH, HINT1, HMG20A, HMGCL, HMSD, HNRNPCP2, HOXC10, IDH3B, IFRD2, IL26,
IMMT, IMMTP1, IMPDH2, KARS1, KAZALD1, KDELR2, KEAP1, KPNA1, KRT8P8, LGALS1, LGR6, LINC00933, LRRC14B, LTAP1, MACROD1, MAGEA3, MAGED1, MANBAL, MB, MCRIP1, MCRS1, MDH2, MFSD11, MIA3, MMP11,
MPDU1, MPV17, MRPL24, MRPL37, MT1JP, MTLN, MTMR8, MTND1P11, MTND2P26, MTX1, MYOT, MYOZ1, MYPN, NAA10, NAA40, NAIF1, NBPF11, NDUFS2, NDUFS3, NDUFV1, NELFCD, NIPSNAP2, NKIRAS2, NKX3-2, NMNAT3,
NMRK1, NOAZFP, NUP98, OR4F13P, PACSIN3, PAGE5, PAXX, PCDHA3, PDK2, PDLIM3, PEBP4, PFKM, PGAM2, PGM1, PHYH, PLCD4, PLP2, POLDIP2, POMZP3, PPDPFL, PPP1R1C, PPP1R7, PRADC1, PRDX1P1, PRR23C,
PSEN1, PSMB7, PSMC2, PSMC3, PSMD5, PSMD8, PTP4A1, PYGM, RAD23A, RBM3, REL, RHOC, RHOJ, RHOXF1P1, RIOK2, RIOX2, RNF121, RP11-12A20.7, RP11-136I13.1, RP11-216L13.21, RP11-262H14.11, RP11-290H9.2, RP11-311P8.2, RP11-343C2.11, RP11-428J1.2,
RP11-465N4.2, RP11-613M10.9, RP11-757G14.3, RP5-905H7.10, RPL10P3, RPL13AP, RPL19P21, RPL23AP44, RPL23AP58, RPL24, RPL31P41, RPL3L, RPL5P13, RPL7AP3, RPS2P35, RSU1P1, RTCA, RTF2, SARS1, SDCBPP1, SEC13, SGCA, SHISA4, SHLD2P3, SIL1,
SLC25A11, SLC25A18, SLC35A2, SLN, SMCO1, SPR, SPTLC1, SRI, SRP68, SRPRA, ST3GAL3, STAC3, STBD1, STIP1, SUMO2P19, SURF4, SUSD1, SYPL2, TBC1D13, TCAP, TECRP2, TFG, THOC7, TMEM38A, TMOD4,
TNNT1, TPM2, TRAV19, TRAV2, TRAV25, TRBV2, TRIM54, TTC38, UBE2A, UBE2L6, UBE2M, UBE2V1, USP38, USP5, UTP25, VDAC1, VPS4B, VPS52, YME1L1, ZDHHC4, ZFP2, ZKSCAN4, ZNF671, ZNF699
